Set: Amyotrophic Lateral Sclerosis, Guam Form
Species: Homo sapiens
Database: Enrichr library DisGeNET
Set type: genes associated with a disease
Resource: https://www.disgenet.org

Genes (33):
TARDBP, SLC6A1, SIGMAR1, PARK7, PON1, GSR, PTGS2, GSTP1, LRRK2, GFAP, IGFALS, PLA2G4A, DBR1, NEK1, SOD2, MOBP, TP53, TNFRSF21, TRPM7, SCFD1, SOD1, CHMP2B, UNC13A, OPTN, CAMK1G,
SLC1A2, CFAP410, SQSTM1, DPP6, C9orf72, ATXN2, APOE, CD40LG
